Compound: mTOR/HDAC-IN-1 HCl
Species: Homo sapiens
Database: Probes & Drugs

Targets (4):
- HDAC6 (histone deacetylase 6): biochemical pActivity 7.07
- HDAC8 (histone deacetylase 8): biochemical pActivity 7.57
- MTOR (mechanistic target of rapamycin kinase): biochemical pActivity 9.31
- HDAC1 (histone deacetylase 1): biochemical pActivity 9.04
